Organism: Homo sapiens
Source: DisGeNET, all sources
Class: Disease or Syndrome

Score below 0.1, mostly text-mined (63):
CRP, ACTA2, IL6, MMP9, AGT, F3, MYLK, ADAMTS1, ALB, APOE, BGLAP, CD40LG, CSF3, CCN2, CTLA4, ACE, DHX9, F12, FBN1, CXCL1, TNC, IL5, CXCR2, IL18, JAK2,
LOX, LRP1, MMP1, MMP2, MMP3, MMP8, MMP12, SERPINE1, PECAM1, PLAT, PRKG1, PTH, SAA1, CCL2, THBS1, TLR4, TNF, TNNI3, TYRO3, VWF, HMGA2, BHLHE40, ADAMTS4, SH2B3, DELEC1,
FKBP11, ULK4, RETN, C1QTNF3, PCSK9, STPG4, CELIAC2, MIRLET7D, MIR145, MIR15A, MIR23A, MIR4306, MIR4787

Disease: acute aortic dissection
UMLS: C0241868
